GOBP_CELLULAR_RESPONSE_TO_TESTOSTERONE_STIMULUS
Homo sapiens, MSigDB 2026.2.Hs, GO biological process

cellular response to testosterone stimulus

Exact source: GO:0071394

Members (8):
- AR (androgen receptor)
- ELK1 (ETS transcription factor ELK1)
- NCF1 (neutrophil cytosolic factor 1)
- NCOA4 (nuclear receptor coactivator 4)
- SIRT1 (sirtuin 1)
- SLC39A9 (solute carrier family 39 member 9)
- SPP1 (secreted phosphoprotein 1)
- SRD5A1 (steroid 5 alpha-reductase 1)
